# HES7

Organism: Homo sapiens
Source: Harmonizome dataset JASPAR Predicted Human Transcription Factor Targets 2025
Set type: transcription factor
Association: target gene-transcription factor associations predicted using known transcription factor binding site motifs
Measurement: association by computational motif search

hes family bHLH transcription factor 7. This gene encodes a member of the hairy and enhancer of split family of bHLH transcription factors. The mouse ortholog of this gene is regulated by Notch signaling. The protein functions as a transcriptional repressor, and is implicated in correct patterning of the axial skeleton. A mutation in this gene has been shown to result in spondylocostal dysostosis. Multiple transcript variants encoding different isoforms have been found for this gene.[provided by RefSeq, Sep 2009] (NCBI Entrez Gene Database, 84667)

Genes (2500):
SLC39A13-AS1, CERS1, H3C7, H4C15, H2AC19, PLCXD1, PRICKLE1, CT45A8, PLD6, H2AC11, USP32, TEX28, ARC, UBL4A, QTGAL, TKTL1, SRMS, ALG6, PBX4, GNB4, ZMYND19, HGH1, RNF103-CHMP3, HTR7, JAKMIP1,
MYO1E, CCNYL1, ENO1, APAF1, IKBIP, BOLA2B, CASKIN1, USP9Y, ETF1, NXN, ZNF367, AK7, SAP25, PRSS53, PHIP, CHD6, CPLX3, TFDP3, SLTM, DISC1, ZZZ3, HSF5, GSG1L, SYCP2, LRRC73,
CT45A7, TONSL, ZC3HAV1L, SMTNL1, LONP1, DLL4, CDK9, SHMT1, ACTR3C, MCRIP1, RECQL4, MYO5B, LMBR1, ARL8A, SLC35E1, PATZ1, HS3ST3A1, MMP21, PHC2, SLC25A30, INPP5A, GIGYF1, PTGES2, FREY1, LYNX1,
ITM2C, FAM47E-STBD1, KAT2A, NKX6-3, EGR1, RGS12, GGT6, MAB21L4, SIGMAR1, WASL, ADGRB2, CERS3, KLRG2, RRP1B, RABGGTA, ZBTB21, PTGR3, MGAT4B, TRIP6, PLA2G12A, SOX11, CCDC85C, SFTPC, FREM3, AK8,
SPRN, ZNF239, ZC3H4, MACROH2A1, C1QTNF8, DOCK7, CERS6, INSR, FAM236C, TRIM35, PTK2B, SVIL, PSMA7, KAT2B, SETD2, DIPK1C, SLC25A23, SLC33A2, H3C13, IGF1R, BRSK2, RASD1, RALGDS, FAM171A1, POLR1D,
CHMP4B, SFXN4, ULBP3, CLUL1, RORA, UFSP2, CFAP96, MPC1L, GTPBP6, IL3RA, SLCO4A1, CST7, ZNRF2, COL6A2, SLC25A31, GLYR1, EPPK1, ADAM33, IL15RA, HRAS, GNPTG, WFIKKN1, LGALS9C, TEF, TSTD1,
ADCY8, SRPX, PRRT1B, SYCE1, PPP1R3G, ABCA3, MPZ, LCORL, SLC37A4, HOXA4, NUDT8, TPD52L2, APLN, FAM81A, CLDN3, ACAD9, FSTL4, PIWIL1, GSTZ1, RRAD, GSR, TECPR1, PIP4K2B, DUSP2, C2CD2,
SDK1, ZNF395, SH3GLB2, RAB11FIP3, ZNF593OS, TPRA1, SORT1, DYM, LHX4, TCF3, ZCCHC14, NSMCE4A, LONRF2, ASTN2, ARRDC1, SHE, CCDC106, GBE1, RETREG1, POTEH, MRPL33, LYNX1-SLURP2, RASGEF1A, ZFPM1, LRRC61,
SMIM44, PDPK1, NR2F6, ZNF57, HNF1A, CTBP1, NDUFAB1, PACSIN1, AXIN2, CCDC40, GVQW3, RNASE1, ABHD17B, IDH2, S100A9, LRRC47, RARRES1, SLC22A23, TM7SF3, TSPY10, HS3ST1, PCDH10, ABCA2, MTCL1, ANKRD18A,
PHC3, CRELD1, TMEM184A, IPO13, CFAP99, CTAG2, GABBR2, SLC25A33, CD248, CPOX, UBTD1, LRIG3, ITGA4, CHMP2A, SALL3, GRSF1, MAFA, DUT-AS1, MTHFR, AMIGO1, PIGW, TBC1D3G, JAG1, PPM1G, NRARP,
REEP1, BRF1, CEBPA, KLF16, RGS9BP, NUDT14, HNRNPDL, IGSF9B, GPR68, SIK2, COMMD3-BMI1, PARD6G, DUSP3, SAPCD2, CHTOP, DTWD2, LMX1A, SEC14L2, FBXL20, FADS6, UBA1, CLN3, PLXND1, PLAGL1, DPEP2,
COG8, PTPN5, FAM111B, LPCAT4, SMIM10L2B, BOLL, TEAD1, SNAI1, SEMA3G, FAM217B, TEX30, TNFSF4, PLEKHN1, CTNND2, PTGES, KIF26B, VSX1, OTUD4, BLTP2, PDZD4, ZNF692, LMNB2, MMACHC, PLXNB3, PFKFB3,
NHLRC1, PDE8B, CLSTN1, NES, NACC2, ELOF1, NECTIN1, FLOT1, BCL11B, PRPH2, JMJD4, ANKRD9, ANKRD44, XYLT2, SS18L1, NADK2, POLGARF, TELO2, CSTB, SEMA5A, PTPN3, PALM2AKAP2, LPIN3, CANT1, MAP3K2,
ASAP1, ACD, SUPT20HL2, ABL1, STMN1, CIART, CLDN14, POU2F2, THRB, LGALS3, ECHDC3, FBXL16, RALGAPA2, GET4, RRP7A, NOP14, GRK4, GPR152, NPIPA2, PIRT, SMIM40, RGN, MTHFD1L, GATD1, TXN2,
TMEM63A, TUBGCP5, IHH, COPS9, HAGHL, MEIOC, ZNF469, CNN2, MOGAT1, MOAP1, LYSET, GNB1L, GOLGA6L2, CYB561, CACUL1, PLD5, LY6H, STC2, ALDH2, TRMT2A, MAJIN, RNF166, CTU2, TP53I11, DIPK1A,
ATG3, SFT2D2, DRG2, DTNB, MRPL40, ENTREP2, ARG2, DYRK1B, HOOK2, TPTE, ABLIM2, ISOC2, UCKL1, FOSL1, TBC1D20, RNF227, FLII, GRIN3B, EBF4, MCUR1, TMED7-TICAM2, FGF13, CDC25B, CENPB, KCNA7,
GFER, FBXO32, DNAJC2, PRDM15, BRAT1, CFH, MIF4GD, MRPL23, TMEM179B, FRYL, PGM2, BAHCC1, ARID3A, FN3KRP, AZIN2, GALT, SAYSD1, PNMA6A, UBE2R2, DDX23, NRP1, EBF3, ZNF653, TEX38, TRIM50,
FKBP6, TRIM74, DRD4, PRNP, ERAP1, CCDC169-SOHLH2, KCNH2, EZH1, MNX1, NR0B1, SLC7A5, HERC3, HAGH, FAHD1, PLXNC1, SPHKAP, CAMSAP1, SHISAL2A, LATS2, MCAT, TNS1, FAM168B, LMO1, THEM6, HCRT,
POFUT2, TMEM271, ALX3, KCTD1, MAT2A, BUD13, LRRC43, DEFB1, THAP12, PPP4R1, LRRC14, FLT3LG, FOXO6, KLHL29, RMND5A, ELSPBP1, OSER1, DRC3, SORCS1, SUSD1, ZDHHC13, DDX18, GFM2, NSA2, MSANTD4,
PDE4C, TRAP1, LCN10, RPS19, TRMO, MAN2C1, PDZD8, CIDEA, COLEC12, DNAJC13, ERN1, CLK3, HLX, MSANTD1, RNF157, ATP2B3, STXBP6, KRT17, GNL1, PGP, TBX4, CPT1A, SPATA16, TSPAN14, CIPC,
TRPV3, TMCO4, PHF19, MORC3, CDKL5, SLC38A1, DUSP4, SMIM29, CHORDC1, HS3ST5, PIM3, GPR137C, IGSF3, STK4, DPP6, WDR70, LDHD, CLCN6, H2BW1, TOM1L2, PEX10, PTK6, PMPCA, ENTR1, GSE1,
JAG2, SSH3, CDC16, CAMKK1, VEGFB, SBK1, MCM7, STK25, NHSL1, MARVELD2, SCYGR3, LHX9, ULK3, CLIP2, BORA, TSPEAR, ATP6V1E2, ENOPH1, GNG4, PRDX5, TSPAN7, MYL11, TARBP1, HACL2, PPARD,
GRK5, CLCF1, IRAK1, EVC2, C1QTNF5, UAP1L1, PNCK, LDHAL6A, SKIL, HSPA5, NBEAL2, LGALSL, BAX, SACK1H, DSC3, RSPO4, LMBRD1, TEX2, MYRF, SLFN13, VCF2, CUEDC1, RBM47, SLC2A13, ARFRP1,
UBE2J2, AJM1, AGO2, PYDC1, UBE2I, DNMT3A, RAB4A, SAE1, YTHDC1, TGFBR3L, RGS16, GIGYF2, ARHGAP22, EPHA6, NME3, IGFLR1, ZBED3, ALOX5, PCBP1, DHRS12, FMNL3, BEAN1, PITPNM3, IFNLR1, JTB,
F3, SQSTM1, GRM2, COL20A1, NETO2, POM121, LOC102724652, C2CD5, USP12, TMEM276, KRABD3, CRBN, PHLPP2, MAPK12, BARHL2, LRPPRC, ARHGDIA, NATD1, TOR4A, FAM246A, SUN1, FAM131C, P4HB, MLYCD, PAXIP1,
TMSB4X, DENND1A, VSIG8, KEAP1, PLA2G6, SHANK2, NGF, CUL5, LARP6, LCMT2, MAPDA, USF2, SPESP1, MRPS6, SLC5A3, ALPK3, MIURF, NOTCH1, TCFL5, FOXRED2, AKAP10, ATXN3, MARCHF11, MTLN, MTMR10,
SSX2IP, ARFGEF1, CA14, KRTAP2-3, PSMG2, SPIRE1, ZDHHC20, SHB, SH3GL1, RNF217, FBXW7, BATF3, ELP6, CLIP1, DPP4, CRYBG1, SLC16A3, ALK, UBE2Q2, GJA3, NFYB, LGI3, TH, GALNT18, COL7A1,
ZNF160, MINDY4, SLC25A22, RIPK2, SLC16A8, TTC31, LANCL3, STOML1, PML, STK40, PAPSS2, XKR4, BHLHA9, MSI1, DUSP8, CT45A10, PYCR3, ALDH3B1, SORCS3, CDK4, RBM15B, NAA38, ATMIN, PCDHGA5, MYCL,
PMEPA1, SOX7, ASB13, PPY, PIP4P1, MBNL3, S1PR5, IL17C, NDUFA10, SERTAD3, CHD7, TMEM160, CDIP1, TSNARE1, NFKBIA, PARP1, CTXND1, BMP2K, NKAIN2, NOXA1, CEACAM1, SCML2, BEX2, CHEK2, NKX2-4,
MAP3K6, NEUROG3, MAP3K21, EPB41L4B, GIT2, PWWP2B, CDC42BPG, TUBB, IQSEC1, CCNO, F8A3, FXYD2, ZDHHC1, GMPR, SLC25A2, RGS10, ERGIC1, RPEL1, FRMD8, SPNS1, FAM184B, CMC2, NICOL1, RBBP7, PRSS21,
SLC35H1, BNIP3, TRPM2, MIER1, DNAI4, ABCG4, SHISA8, MS4A5, CABP4, TMEM170B, ANKS1B, ORAI2, MEI1, ADTRP, CBFA2T3, USP48, SCNN1G, TMEM150B, MPC1, IL13, CATSPERD, KRT38, TRAPPC11, RWDD4, RNASET2,
SLC29A4, RRAGC, SRXN1, CDV3, KBTBD7, ZG16, FN3K, CENPM, SMIM45, TPST1, KAT8, PCYT2, SYCE2, ADAMTS17, ANKRD30A, MTCH2, DVL2, CES4A, CHD9NB, BCAR1, TTC13, ARV1, ZNF212, TXLNA, SFTPA2,
MACROD1, FAM220A, SMIM10L3, WFDC1, RNASE3, ETV3, TBL3, EDC4, SS18L2, AIFM2, COG5, CDC42, SEPTIN6, OR10H1, TRAF3, POLR3GL, SGCB, MYDGF, CFAP418, FAM161A, CCDC69, AKAP17A, WDR25, WARS1, RICTOR,
CRAMP1, PERM1, POLR2L, ZNF527, BCOR, RASSF3, CHCHD4, TMEM43, USP19, HECA, NDN, IFT88, DMTN, PTK2, HPS5, EPRS1, ATAD1, IZUMO2, SP9, EIF4E, SYN1, FRAT2, GPHA2, SPDYE18, SPDYE2B,
SPDYE1, SPDYE2, PAG1, FZD5, CADPS, ASMT, SLC25A43, WNT7A, PRR36, TSR3, ENTHD1, VEZT, FGD6, RBMY1D, NPDC1, MAFK, ELMO3, GSC, SOWAHB, ADAMTS18, NR0B2, OBP2A, SMOX, PHF20L1, SCGB1D1,
ARHGDIG, SLC45A4, DGLUCY, CEND1, SLC25A17, KDM4B, NLRP4, XYLT1, USP2, TTLL13, KRT27, FBP1, TMEM87A, ZBED6, ZC3H11A, APOBR, TDRD5, VPS16, ODAD1, EPN2, KBTBD6, SFPQ, ADAMTSL3, VMAC, FNDC11,
TREX2, TEX261, PDPR, GTF2A1, CYP7B1, ELAPOR1, NTN3, KCNK12, LTO1, ATP2A3, SEZ6, POTEB3, ZZEF1, MPST, AMELY, ADARB2, RTL10, LRRC8D, EBPL, NUDT19, VPS11, FBLL1, PPP1R1B, FBXW4, RFX5,
PDXP, MAD1L1, PYCR2, RHCG, FBRSL1, ILDR1, COL18A1, NAPSA, ZNF654, SEL1L2, NEUROG2, C1QC, OR7C2, TFAP4, NLRP3, PLEKHG4, PIP5K1B, ARHGAP20, GTPBP3, ANO8, NUMA1, ZFR, KIAA1671, DERL3, UGCG,
PRR7, CHST12, BIRC6, HSD17B4, MFSD1, TMEM115, MAPK9, CMTM4, MAP2K5, F2RL3, PXMP4, SERGEF, BARD1, ABCC3, RNASEK, RPL3, CAPN7, VPS26C, RAPGEF1, LPIN2, ANAPC7, MEF2A, STRBP, PHF2, SLC37A2,
ZMYND12, FAM53A, DPEP3, THAP8, SLX1A, SLX1B, THBS3, EOLA2, ABCB6, USP9X, CTAGE8, FAM53B, SH3PXD2B, PPFIA4, GPRIN2, POU2AF1, AP5B1, TSPAN33, AMDHD2, CHRM1, TCAP, GNS, TBC1D30, FAM9A, TRIM27,
AGO4, OSBPL8, TRAPPC2L, SUMO2, RHPN1, DGCR6L, RPP40, IGF2R, PPP1R35, GATA5, SORBS1, ZNF775, IGFBP4, SCX, BHLHA15, GPR62, KRT71, ZAR1L, DGKZ, RPS6KL1, PIK3R3, COL23A1, RRAS, CCDC102A, ATIC,
SOHLH1, ESPN, HSPB1, ARID1A, POMT2, PHACTR2, PITPNA, CYRIB, MROH6, ASB16, KLHL42, ANKRD18B, POLR2H, NF1, SGSM2, CD22, FNIP1, KPNB1, ZBTB2, RRAGB, ERICH5, COX18, ISYNA1, COA7, HASPIN,
FAM222A, YDJC, POTEM, GCH1, PHF13, INPP5D, CALR3, RTL5, AGPS, NFE2L2, SSU72, ST3GAL6, GALNTL6, GNAS, SEPHS2, TIGD5, GUCA1B, ZER1, SLC12A5, C8G, FBXW5, BRICD5, FZR1, NDUFB10, ZNF497,
SFMBT1, DES, GSDME, PTPMT1, PGLYRP1, HTR1D, TTF2, SMIM1, WNT7B, UCMA, STOX2, FAM110C, ZNF783, PIK3AP1, KLRD1, TANC1, TMEM135, SPNS2, BMP8A, FZD9, RAB6D, FNBP1, CRTC1, PLXNA3, GFOD1,
HMGCLL1, ZNF875, SNF8, SYCN, COX20, SRGAP1, KRT37, COXFA4, JOSD1, IL34, SEL1L3, EIF2AK4, AQP5, DNPH1, FTL, KCTD11, DBNDD1, USP35, RFC4, MVD, PNMA6E, TCERG1L, HBA1, HBA2, EMD,
TAF10, RAB35, TRIM47, PYGL, CXADR, MTCL2, RCAN2, TACC3, SCRN1, PEDS1, FBF1, VWCE, ZFP90, IGFBP7, KPNA1, SAMD5, HOMER1, PGBD5, PPTC7, CARS1, H2AX, TCF15, ZNF610, RNF228, GALNS,
ADAP1, TNIK, PARVG, STK39, SPTBN4, BLVRB, ADGRA3, KHDRBS3, SIK3, MAP2K1, CGB1, PRKCZ, SSH2, KCNMA1, PPARA, RSAD1, FADD, DENND5A, SPACA5B, ARRB2, MCF2L, GAS2L2, LSG1, GBX1, TEC,
SCYGR6, PLD3, CISD3, HACD2, SPAG1, UBE2G2, CDC34, HSF4, TDRD10, CHDH, RET, RASD2, ECM1, HSDL1, DNAAF1, TMEM11, ARHGAP39, C1RL, SMC1A, DBI, CADPS2, SMARCC2, DHH, NPC1, CORO7-PAM16,
MRPL14, HNRNPD, STRN, FLT3, RBPMS2, RND3, ELOVL1, IKZF4, MYO1G, FAM169A, ZNF124, RPL22, P4HA3, NOL7, TBC1D10A, GART, RADIL, NCOA2, DNAJC1, LRIG1, ZBTB7A, POLR2J3, ORAI1, CALHM3, NSD2,
SLCO4C1, ASRGL1, NOL4L, RNF126, ARHGAP26, POU2F1, SAFB, ANXA8L1, MT3, CENPT, SSTR5, EEF1A2, RANGRF, CSNK1G2, RASGRP2, TM6SF1, GAL3ST3, ALYREF, SLC25A15, KLRG1, MZT1, VASN, BMERB1, ANKRD16, SMIM30,
ATP5MC3, FOXA3, KIDINS220, LRTOMT, CLMN, ACE, SLC48A1, KDM6A, CTAG1A, PSD2, FAM237A, POM121L12, GGTLC1, ANXA9, TNFRSF1A, HCN4, EXOC3L4, HSF2BP, NPM3, RENBP, RARRES2, GPRIN1, SLC46A2, ZNF606, INSM1,
ZNG1E, TM7SF2, PKP3, CHRND, TENM3, SPATA2, CNTN3, FLT1, YBX2, BRCA2, FAM78A, PPP1R3D, XPO6, FAM181B, TNFAIP2, TLE5, ADAM12, SMAD2, RAC2, COIL, GAB3, ELOB, NFIX, CCDC17, NOP2,
IMMP2L, TICAM1, ELAC2, WIPI1, CROCC2, PRKAG2, LDLRAD1, STKLD1, KPNA5, MGAT4D, HNRNPH1, TMEM47, TBC1D24, TUFT1, KPNA3, KDM5B, TNFRSF11A, PPIC, F13A1, OGFOD3, HEXD, PDE7A, CNNM2, ANKRD30BL, POLL,
SIX2, DGAT1, JPT2, CCDC71, CCM2, CHPF, CDYL2, CAMK1D, SLIT3, DNAAF3, JPH1, CCDC122, PLPP2, SPATA32, PITPNM2, MOGS, ASNS, RASSF1, SAMD11, EZR, CCNK, AKR7A3, GRIN2B, DHX29, MTREX,
PRKCA, ABHD14A-ACY1, MFGE8, CAB39, FAM90A17, FAM90A16, FAM90A9, FAM90A15, FAM90A20, FAM90A5, FAM90A13, FAM90A8, FAM90A18, FAM90A14, FAM90A3, TLX3, RIN1, VPS36, PIEZO2, SPI1, PRM3, MEFV, SLC2A4RG, DLG5, RABL2A,
SH2D3C, GLT1D1, METTL26, SRPK1, POC1B-GALNT4, HDDC3, TRAM2, METTL8, UBE2D3, ANKRD37, FHDC1, PITX1, NTRK1, NKX1-1, PXDC1, GBGT1, VAC14, INHBB, TNS3, FOXI1, SLC9C2, LGI2, RDX, ZMAT3, KCNMB4,
XKR8, ARHGAP9, SKI, PLEKHD1, MTA2, MYO9A, CDK2AP1, RETSAT, PIK3R1, TCEA1, ILF3, SPG21, NUP210, INTS3, NOVA2, GUSB, DNER, TMEM252, DPAGT1, LRRC38, NPTX2, ERC2, FREM1, PABPN1L, PACSIN2,
SYTL2, AFAP1L2, PRDX3, PDZD2, PURB, WEE1, IFT122, ITIH1, TMEM134, TBC1D16, SMURF2, BTBD6, CTAG1B, LRP11, CPNE7, DNPEP, TRIO, TTC6, AKR7L, LHB, KLF13, SLC6A6, LTB4R, CIDEB, SLC25A6,
SGSH, ARL15, TWF2, ACOT7, H2AB2, TMTC4, NOXO1, ITPKC, KLF15, STK33, SLFN5, ST3GAL2, AIRE, SHROOM1, MRPL45, SLC66A2, GDPD5, H2BC1, H2AC1, S100A13, UBE2L3, GPR26, BRD3, CD164, ZNF627,
VASH1, SMARCE1, HMGA1, NCOR2, PHYKPL, TAF9B, RASAL1, TENT5B, GRIK4, PNLDC1, TGFBRAP1, CCNE2, NIT1, PFDN2, FBXL15, XKR9, MAPK3, ALS2CL, ABLIM3, CDCA5, ZFPL1, KRTAP2-2, GPR37, LMLN, CCBE1,
DRC9, SPOCK3, RTF2, RBL1, ITIH3, NAT16, EDNRB, BLOC1S3, NCR3LG1, CENPV, PKD1, CNGB1, OSBPL1A, NR3C2, GMNN, CLCN7, BMP8B, PHF10, LRRC14B, MICALL2, PRKAR1B, SGF29, TBCD, UBAP2, DRGX,
CDK3, NECTIN4, PLIN4, ICOSLG, PTGER3, MTOR, LONRF1, NCOA5, BIVM-ERCC5, BIVM, ADPRHL1, SH3D19, FHIP1A, PCDHGA8, BOLA1, H2AC21, SLCO3A1, LRRC45, PAGR1, COL6A6, DYRK3, ACSL1, LSM4, TPGS1, COPRS,
LHFPL6, ARHGAP40, IMPDH2, XPNPEP1, ZNF621, SPG7, DDIT3, OLA1, MOV10L1, PFKFB4, TBC1D3I, ABCC5, ZNF804B, CSF2RA, GPC1, MAP3K15, VPS37B, WNT9A, SLC60A2, DISP1, DUSP12, ACOD1, MAP1LC3B, HDAC10, PRDM5,
TBXA2R, DDX56, SLC18A2, PLXNB2, RNF123, TSLIG3C, PDGFC, ANO7, POLR3K, SNRNP25, WNT3, WNT9B, BFSP2, MMS19, PYGM, NOTCH3, TTC39B, CAMTA1, BGLAP, LRCOL1, PIDD1, ARX, CDC25C, LRRC75B, TP53INP1,
CELSR1, NFE2L3, SLC7A1, NRK, SNX25, MED26, TPK1, C1QTNF6, BEND2, HOMER3, RPLP0, PKMYT1, DHX40, USP25, PCED1A, LOC102724560, CAPZA1, RFTN1, DBN1, PHACTR3, ETV7, FZD7, KLHDC7B, SLC25A5, YAP1,
SF1, FEM1C, CRPPA, STX16, SEMA5B, ISM1, CCDC187, PBX3, MAP3K14, HS3ST6, ISCA1, TAS1R3, ARL6IP4, ARHGEF40, POMGNT2, OGA, SPATA20, RTN4RL2, KHK, PPP2R3B, PIGM, LBX1, WAPL, ASCC3, AGAP9,
SMCR8, TOP3A, LNPEP, GIT1, ZNF79, HS6ST1, ING5, DTYMK, DUSP7, PNPT1, MARCHF9, E2F6, SLC15A4, LRFN4, OCA2, RBM34, FKBP1A, ZBTB18, ZNF592, ENSA, MPRIP, EXD3, LIME1, HES4, TEAD4,
SPSB3, TPRG1L, RING1, BOK, APOC3, PTPN18, OTUD7A, MRPS34, VCX2, VCX3A, RNASEH1, GMCL1, ZNF205, CT45A5, YJEFN3, ATP6V0D1, AGRN, NCAPG, NUPR2, MOXD1, TMSB15C, ASXL2, NEURL1B, BNC1, TTYH2,
GPBP1L1, B4GALT5, CENPE, MYL2, COXFA4L2, CA4, SLC9A7, SIGLEC12, NMRK1, SORL1, PF4V1, SLC1A7, ANKRD62, FASN, RNPS1, OSTF1, SLC7A11, FBXO48, PRDM10, NOL4, SLC6A9, OXER1, ARF4, NUP43, FFAR4,
EPOR, LRP5, NXF1, TALDO1, SLC12A4, TMIE, CALHM2, SERPINB8, NUDT18, LRRC59, TTLL7, ACHE, TMEM38A, KLHL7, SECISBP2L, WWP2, ABR, BCL7B, SOST, TEPSIN, NPY4R2, P2RX2, CACNB1, ALG11, CLPTM1L,
VAMP1, ASMTL, RLN2, F8A1, F8A2, SLC25A1, CBR4, JRK, MLXIPL, WNT4, NAAA, OSBP, DNAAF10, MRTFA, PUSL1, RFPL3, GNG12, FNBP1L, HEXIM1, RPL12, LRSAM1, RALGAPA1, SRRM2, CAVIN3, DEGS2,
PTPRK, ZFAND5, LACTB, ELL2, MYO5C, HOOK3, OXCT2, CHD1, RNF170, OSBPL3, GTF3A, CAPN8, HERPUD1, CCDC144A, ADAT2, PEX3, ZNF341, MGST2, IL32, GALP, LAMP1, CNIH1, OLFM1, CDK5RAP3, IFRD2,
DIS3L2, MPHOSPH9, GDAP1L1, ROPN1L, ARHGAP23, SDR9C7, MIX23, ATOH1, NT5C, ZMYM1, ABRAXAS2, GPR160, KCTD16, YIPF5, ZNF714, MYL7, STAMBP, SH2D1A, GCSH, PRPSAP1, GPM6B, SRSF3, HLA-DQA1, MAGT1, ELAC1,
P4HTM, RGMA, UPP1, PSME3, ZBTB34, CPLX2, ZNRF3, MPV17L, NCBP1, TSTD2, LY6D, SLC19A1, ITPRIPL2, MANSC1, CCDC22, NANOS3, ZRSR2, KLHL34, MAPK8, SYNE4, FOXM1, TULP3, MIEF2, ADISSP, UBP1,
NCMAP, ZNF662, METTL21A, CDH15, ISG15, RCCD1, GLP2R, GSG1L2, ENPP4, DCDC2C, TNFSF14, CXCL16, SEPTIN7, ERN2, KLHL32, PIP4K2A, CREB1, MPV17L2, RAB25, OVCH1, MED15, BSN, LNC-LBCS, FAM246C, KRTAP10-11,
SGMS1, UQCR11, SMKR1, PSMF1, RBM6, PEAK1, HMG20A, STAT5B, FOXK2, DHRS7B, LAMA4, TEKTIP1, NGB, MEPE, OLFML2A, BTF3L4, NCAN, MAP6D1, RPL7, MRLN, NSMCE3, OXLD1, CCDC137, WDR47, EME1,
MRPL41, CCM2L, MFSD6L, ARSL, NUBP2, PCSK7, ZNF623, NBEA, HOOK1, MOB3A, SPCS1, INO80C, BPIFA3, LGALS12, CEP295, TUBA4A, ZBTB45, ZCCHC12, KXD1, GRAPL, ANKS3, DNAAF8, PRSS27, PPIA, TAF6L,
LUC7L3, PSMB3, TGM7, PCGF2, THBS2, PRSS12, KLHL24, NOM1, TMEM222, GLDN, MYH14, MPG, PDCD2L, CCDC126, NPIPA3, CCDC24, SACK1G, SLC35G6, HNRNPL, PCBP4, ZNF202, MYH7B, DNAH14, RRAS2, DUS4L-BCAP29,
BRMS1L, ARFGAP3, LOC112694756, PRKRIP1, ATF7IP, TMEM191B, OVOL1, OSMR, UBE3C, RPLP2, FAM110A, BSG, EMP3, ACTG1, HROB, PROB1, SLC25A40, ZNF638, LUC7L2, KLHL26, ERICH3, GADD45G, PAM16, LZTR1, RABEP2,
CHI3L1, EEA1, MSRB1, TRAF4, CBLN1, DENND6A, ASCL2, INCA1, UBE3A, SEMA7A, FBXO2, MDFI, ABHD16A, FAM221B, ABHD18, SIRT6, ANKRD24, DENND5B, NCF1, PPP2R2D, DMBX1, INPP5E, PIAS1, TUBGCP3, PIM2,
SGO2, ZC3H6, MYBL2, FBXL3, HRH2, TRMT11, RABEP1, PBRM1, WDR62, LARGE2, CAP1, SERINC5, TRAPPC3, HDAC9, ACVR1B, GPM6A, FAM149A, GSTT4, EFR3B, CFAP276, KTI12, GPR155, LCE2D, LIMS2, RITA1,
PER3, RPL18A, TMEM163, GLUL, ALPL, ZBP1, KCNMB1, NSMF, CFAP298-TCP10L, OPN1MW3, POLR3H, RPL36, LMTK3, CDCA8, KMT5B, AHCTF1, TSPO2, AQP6, REV3L, SERPINE2, FBLN2, PRKN, SYDE1, MOCOS, ENKD1,
DPH1, AGMAT, ANKRD33B, SCRIB, DAW1, MIS18BP1, DNASE1L2, BTNL9, UBAC1, GPD1L, NANP, ITGB2, TTC9B, NPBWR2, NKX2-8, TPT1, RABL3, CEL, HNRNPC, SAC3D1, PLCG2, SEC14L6, VIL1, WDR87, TUBB4A,
SLC17A2, MAP7D2, AMIGO3, PTPDC1, WDR55, PPCS, UPK3A, CCRL2, HMGXB4, WDR13, PIGN, RELCH, SORCS2, ISM2, BBC3, TLDC2, PDIA4, PAWR, LIAS, RPL9, WDSUB1, CCER2, PDE4B, CPSF3, WFDC12,
MARCHF2, CYP2W1, SMPDL3B, CCDC169, FAM240C, CIDEC, MAVS, GPR176, RPP25L, PTF1A, KIF13B, IFITM2, RPS6KA5, SRP19, ARHGAP17, ELOVL7, NPIPB13, MRPS2, NME2, PLCE1, PRR3, MRPS17, SPINT2, CCN2, GJD2,
KIT, CDCA7, RGS11, FOXA2, HES2, DDHD1, LY6G6C, CBFA2T2, RPS29, POTEF, ZNF267, RNFT1-DT, ATOH8, TCF20, GPANK1, THOC1, ATP5MC1, SPMIP3, ZCCHC24, ACACA, TADA2A, CMC1, ALG1L2, RPS17, MMP23B,
TGFA, RNF19B, NKX1-2, CCDC124, GUCA2B, KRT25, TJP2, LAMC3, ACVR2B, PADI3, ACOT4, MTG1, FOXK1, PFN1, NDRG3, ANGEL2, HEPACAM, PXMP2, MCM6, DMRTA2, WIZ, SULT2B1, NCK1, TRH, MIEN1,
IQANK1, TENT5D, HMMR, NUDCD2, SCYGR1, SNX5, PCIF1, MRPS24, FKTN, MTMR12, COMP, GCM2, IRF5, CHST8, UNC5A, RCVRN, PANX2, ZNF384, PPIL3, DNHD1, LAMC2, MIOS, SLC6A1, FBXL8, BTAF1,
CHID1, FBXO33, CFAP251, CDON, MRPL24, RPS23, SEPSECS, NTSR1, SNRNP200, SPATA25, STK31, CRIP2, THPO, ATP13A2, ZNF705D, NMT2, VWA2, LY6E, PRUNE2, ITSN2, RBSN, RGCC, CLPX, QRICH2, RTN1,
TUBB2A, DRC4, MALT1, NTMT2, PPP2R5E, GTF2H2, TDRD7, SACK1F, LINGO4, TRMT112, UNC80, KCNH1, TBC1D28, ZNF490, PHTF1, DCLK2, UBAP1, CCDC150, CYP26C1, ATP6V0B, GFRA3, INA, GTF2H5, SERAC1, ATRN,
NECTIN2, GJC2, RCOR2, HACD3, L3MBTL4, RAPGEF5, GRIN3A, OPRK1, LSM12, BRIP1, COL1A1, FOXJ1, SLF2, ANKRD34A, LRRC37A3, OTUD6A, CACNA1H, GP1BA, EFNA3, AP1B1, PKP2, CIAO3, PTBP1, SMIM19, ZCWPW2,
SLC15A1, TNNI2, UNC13D, RMI2, RNF216, LPCAT1, ITIH4, AXL, CCDC6, NGFR, ADM5, SFTPA1, PSAT1, LHX5, OR5H2, CLEC17A, ARHGEF35, ZNF280D, TTBK2, TAS2R42, UBE2N, ZNF565, LAMTOR3, MAP1LC3A, STRADA,
RBAK-RBAKDN, METAP1, RHOT2, MPPE1, SLAIN2, GMFB, MARK1, NAPRT, IQGAP1, TLE1, NXPH4, ZFR2, NECAP2, BCORL1, SLC35G1, AMPD3, PIWIL3, LNPK, ADAM11, BARX2, SCRT2, AMIGO2, THAP11, SORD, SCYGR7,
TLR2, SPAG9, PYGO1, PSMB10, MRPL39, PCSK1N, GOLGA6L7, FA2H, TTLL2, KRTCAP2, RPAP1, PCMTD2, WRAP53, GK5, LAMTOR5, RCAN1, CALB2, ZPR1, METAP2, UBR2, GAS7, TMEM258, FEN1, FADS2, DENND2D,
GIMAP6, TFB1M, SH3BP1, MX1, ABRACL, TRIM8, GDPGP1, CNTLN, PLIN5, CANX, MLEC, DGCR2, TLL2, PGRMC2, SIPA1L3, FGD1, CIMIP2A, MTX1, DAPK3, ALPP, SNTN, SLC18A3, AP4E1, BRI3BP, DAZAP1,
AFG1L, RHOC, NKX3-1, ZNF688, GPR157, ABO, TGIF2-RAB5IF, OBI1, RSKR, PSAPL1, GNB5, DHCR7, CTSW, ARHGEF1, GREB1, KDF1, PROK2, POU3F1, PICALM, ZXDC, CDHR3, PRDM4, RPL19, KPNA6, TNFRSF6B,
KCTD15, EXOC3, LUZP2, GTF2IRD1, NEIL1, CCNT1, P2RY1, EN2, CGB8, CGB3, MAML2, UGT1A1, CNIH2, SLFN14, CEACAM19, CCER1, CNOT8, LATS1, PIEZO1, PKIA, IRAG2, TMEM52, XPA, NCOA6, MS4A4E,
FBXL13, IP6K1, MRPS15, ERAS, STK24, CCZ1B, C5AR1, ZNF250, IYD, RNF24, ZNF575, TRMU, TMEM131, TSHZ3, CAMTA2, CHADL, CSRP1, LKAAEAR1, WNT1, TMEM237, DMWD, SERPINB2, EPHA8, FHIT, UBXN6,
CSP2, PXDNL, KLK5, PDHB, DNAJC30, BUD23, TNFSF12, PRSS36, ABCC4, SLC2A1, PLK5, XAF1, NFX1, TRIM9, CTAGE9, CTAGE6, MIXL1, DACT1, GTPBP1, SMIM46, TULP4, ZSCAN1, RPH3A, FGD5, SOX1,
C1QB, CIITA, GPR180, LTB, KMT2A, HS2ST1, SELENOF, ALKBH5, FKBPL, NPRL2, CYB561D2, SLC28A1, GOLPH3, NSD1, VAV2, SPACA5, GEMIN5, C1QTNF3, BUB1B, PIP4K2C, CCL22, EEPD1, IFNL1, HTR2C, LDHAL6B

Link: https://ncbi.nlm.nih.gov/gene/84667
